Organism: Mus musculus
Source: Enrichr library KOMP2 Mouse Phenotypes 2022
Set type: genes associated with a phenotype
Resource: https://www.mousephenotype.org/

Genes (276):
Pias2, Fndc9, Camsap3, Mysm1, Eif1ad, Tmem129, Thoc1, Pth1r, Mcu, Elk4, Cdc27, Trip13, Aif1, Cybc1, Grm3, Mecom, Vps13b, Hmgn1, Pfdn5, Atl2, Upb1, Marveld3, Usp12, Mamld1, Lamb1,
Dnmt3a, Emc8, Pde8a, Mcidas, Coq2, Hadhb, Dpp8, Kdg4, Selenok, Arap1, Tceal1, Pigf, Il31ra, Btbd7, Rsbn1, Dnase1l2, Lepr, Lefty1, Scn11a, Stau2, Ube2ql1, Tsga13, Esr2, Trappc10, Rgs4,
Zbtb45, Ptp4a2, Tnrc6b, Cbx4, Dicer1, Kiss1r, Tspan9, Greb1l, Atp8b4, Cystm1, Bbs2, Inpp1, Nfkb1, Usp42, Spidr, Grik4, Nexmif, Uhrf2, Peds1, Dguok, Cyp17a1, Sfrp2, Nup205, Prss48, Rufy1,
Thsd7a, Rbms1, Gnl1, Shtn1, Cd27, Usp33, Pttg1ip, Ube2d3, Nhlh2, Cnot4, Ace2, Cdc42ep5, Inpp5a, Mrap2, Clrn2, Tfeb, Itgae, Pfn1, Ppp2r2a, Prdm14, Hdgfl3, Marchf7, Eomes, Dhx29, Ilrun,
Dmxl2, Ncbp3, Fancl, Fut4, G2e3, Snap47, Fshr, Kti12, Alpk2, Dnd1, Ube2j1, Fos, Htr2b, Alg8, Fbf1, Flnc, Rbm45, Rab23, Ghrhr, Rhot2, Lmod3, Becn1, Mib2, Agpat4, Mrps22,
Pcyox1l, Atg4b, F2, Gpr15, Elmod2, Gabrg3, Klhl22, Glb1l3, Gmds, Adam32, Fbxl3, Ptgr1, Slc40a1, Acsl4, Trim37, Fam81b, Sun1, Cyp19a1, Usp38, Pxk, Mars2, Smc3, Mylk4, Aldh3b1, Adcy3,
Baz2b, Rhbdd1, Arl4d, Iqsec3, Bbs5, Lrrk1, Mboat7, Dlk1, Rwdd2a, Myh2, Erlin1, Celsr1, Dgkd, Tulp3, Emc3, Adora2a, Cep19, Rab8a, Apmap, Sms, Gsk3a, Ankrd11, Pparg, Miga2, Gimap6,
Swt1, Sun2, Prpf31, Fadd, Agbl1, Cyb561, Cdh19, Smc6, Dnajc19, Flt3, Rab28, Prmt7, Mfn2, Slc25a21, Mmp20, Vps25, Immp2l, Stag3, Myo7a, Kmt2e, Aspm, Kcnj16, Xxylt1, Trpc3, Mcmbp,
Minar2, Tex2, Syt1, Shh, Grin2d, Tram1, Tcf20, Spn, Chd7, Clpp, Preb, Kbtbd8, Papola, Ints12, Padi3, Pxylp1, Bbx, Herc1, Ythdc2, Slc38a10, Cdk5rap2, Trappc9, Akt2, Arl10, Agpat5,
Syk, Gsto1, Gzf1, Fndc3a, Rspo1, Ttll4, Ube4a, Pld5, Ube2j2, Cst6, Mpv17l2, Cpap, Tmem108, Pcm1, Tenm4, Mc3r, Cnep1r1, C4b, Flnb, C1rl, Sst, Ppp2r5c, Ech1, Nans, Fbxo11,
F7, Ufm1, Cdipt, Zfp92, Serac1, Duoxa2, Prr5, Ap1g1, Atg4a, Dusp3, Phkb, Rbpms2, Fgf10, Npy5r, Heca, Ghrh, Alg13, Enox1, Syce2, Camk1d, Cisd2, Rhobtb3, Usp13, Trpa1, Zc3hc1,
Mmaa

Set: Decreased Lean Body Mass (MP:0003961)
